Gene set: PMC6344081-elife-40364-supp8.xlsx-PLZF-kd 2D Diff Vs Ctrl 2d-diff-Symbol ZBTB16
Species: Homo sapiens
Database: Enrichr library Rummagene transcription factors
Study: PMC6344081
Set type: gene sets mined from supplementary tables of open-access papers
Resource: https://rummagene.com/

Genes (1074):
KIAA1755, SLC6A9, FCRLA, ZNF239, NMNAT2, ARHGAP4, NFATC2, CYP19A1, SOD3, ANAPC1, GLYCTK, SHE, GRIN3A, PRNP, SYNPO2, ITGB4, GPM6B, TFCP2L1, THRB, GNAL, PLCD4, CCDC69, KRT5, FKBP14, B4GALT6,
GCNT4, FAM217B, NF2, NT5M, PPP1R9A, CFLAR, KRTAP1-4, PTCH1, GUCY1A2, APOL4, OSCAR, MSLN, LEPR, LDHD, USP51, SLC46A3, FOXO6, FGF18, KRTAP1-5, DLX3, ATXN3, FOXP2, GALNT15, BEX1, ULBP1,
COL10A1, AKR1C1, TNFAIP3, B3GNT8, DACT3, NNMT, PATZ1, PAMR1, MED14, FMN1, SYBU, RHOU, SERP2, CSNK2A2, KLF15, SPEF2, FGL2, UTP18, DES, DDR1, SORT1, HEYL, APOL3, MGAM, SLC2A9,
PRPF18, SYN3, ADM2, TGFB2, GPCPD1, MTX3, MMP15, PDZRN4, ADAM33, PADI2, AQP1, CEACAM6, SCG2, A2M, ARHGAP42, AKR1C3, ASB5, RPL29, PTPRO, NTN1, NOX4, SPON1, APOL1, PLCB2, CD109,
SOX13, KCNS2, PLEKHH1, GLIPR2, NR2C2, PACSIN3, GHR, LEP, CLSTN2, IFITM2, CDK14, DYNLT4, RABL6, CYP27A1, SCIN, APBA1, APOL6, SPARCL1, TNFAIP6, KAZN, SERPINA1, RAC3, CDKL1, ADCK5, TRIM46,
SESN3, HMCN1, ITGA6, SPICE1, SYNJ1, APCDD1, MX1, RASAL2, EFNA1, PRRT1, IL18, TMEM92, TTC32, PDGFRL, LYPD1, LRRC15, TCAF1, REM2, EPB41L4B, FMO2, ITGB1BP2, FES, FAM78B, FZD5, NPR1,
EHMT1, HR, AMY1A, IL16, ACBD7, HIF3A, RRAD, TACC1, P4HA2, ADAMTSL4, NME5, SEMA6A, GLDN, LMO3, TMEM154, PARD3B, CCNO, ANKRD53, EFHB, C5AR2, FOXD2, AK5, LINGO1, RGS19, CCDC74A,
EPCAM, ZNG1B, YARS1, SORBS1, MTBP, NGEF, DEPP1, CMPK1, LRRC8B, EXTL1, SULT1E1, TMEM217, VMO1, RAI2, FLT1, KCNB1, SLC28A3, BEX2, SLC26A6, GDF6, TIMP2, MTSS1, GMNC, MDH1B, FAM20C,
CXCL16, IL12RB2, FAABTP, CSF1, PCDH19, ZC3H12D, MAFB, ARSJ, MSANTD3-TMEFF1, CDHR4, FAM107A, PSG8, SCG5, LFNG, RBKS, SFRP1, ANXA8L1, TENM4, SGO1, CCL5, STEAP4, NBEAL1, FBXO32, HNF4G, GDF7,
DCBLD1, MEIS3P2, MTURN, GRAMD1B, HES6, ABHD6, ADH1B, E2F7, IL7, ATF6B, PTHLH, MED19, ZNF333, ITGA8, KCNG1, IMPA2, PLPPR4, CDH23, MMRN2, COL6A6, FUOM, NATD1, RNF32, RNF207, LOXL4,
CHADL, CROCC, PFN4, MLLT6, DOCK4, IFI44, DHFR2, DSTYK, CDKN1C, SFXN3, JAM2, SLC9A9, STAT5A, LDLRAD3, LRRC17, MAMDC2, ROR2, ICAM1, WNK4, CILP, TDRD9, PPFIBP2, LARP6, ALOX15B, PADI1,
LETM2, RNF125, HMGN1, FAM13C, TLE2, DDHD1, EEF2K, KLHL13, PTPRZ1, GOLGA4, RTN4R, DMGDH, HPSE, KIF4B, RGS11, FAM149A, AP1S3, LGALS9, DTX4, DPYSL3, LRRC75B, CLP1, ENO3, FRMD4B, POLD3,
TERF1, TMC7, DOCK2, CEACAM5, PRELP, SLC9A6, CCDC3, NAA15, TSPOAP1, YIPF6, SAA1, EPB41L4A, SULT1B1, KAZALD1, DDAH1, DNAAF9, TDRD3, SECTM1, LRRIQ1, CLIC6, CHRNA1, RGS2, GCA, SLC7A8, ADH1C,
SBSPON, CORIN, BMPER, TOB1, BRSK2, PRKAG2, TSPAN2, CLDN11, MYOZ2, SLC47A1, HTR1B, WNT2B, CYREN, GRK3, CFAP263, PDCD1LG2, LGR4, QTMAN, FAIM, ZMYM6, PRRG4, CXCL2, LGALS9C, TSPAN13, DPF3,
ZNF267, CACNB2, KLHDC9, EPGN, DMC1, ZNF136, ATP13A3, MYL12A, SLCO4A1, SLC4A3, OBSCN, CDKN2B, KCND2, PHGDH, RRS1, C5AR1, CASP1, PRIM2, GDPD5, EFR3A, OAS2, NPTX1, BOLA2, DOK7, GARIN5A,
SLC17A5, CSPP1, CA5B, NPY2R, GDF15, FGF7, PLXNA4, RIPOR3, COL25A1, CDC14A, RNF144A, CADPS2, AKAP12, BAIAP2L2, SLC12A7, RSPO1, SNRNP25, ASNS, DCLK1, MYH3, RELL1, GRIN2D, KRTAP1-1, DGKI, ADH4,
PTPRH, SLC5A6, PRRT4, DUSP28, MMGT1, ADGRG6, KIT, GNPNAT1, PLEKHN1, GPRC5B, APC, CD200, FER1L5, LTF, OLFML2A, RFLNA, ITPR1, ANKRD33B, ARRDC2, PSG6, REM1, ADAM32, TMEM150C, SYNE2, OTOGL,
CCDC74B, WWC1, CFD, MORN3, KIF26B, EIF4E3, WWOX, VWCE, OSBPL10, EMP1, SAA2, DPP4, ALS2CL, SPATA6, ACOX2, PHTF2, ZNF841, GLRA1, CRIM1, NTNG1, ADAMTS6, SVEP1, AMIGO2, MYCT1, IGFBP5,
DLEC1, ZC3H6, PATJ, BDKRB1, ABCC3, PGAP1, BOLA2B, PRCD, ENTREP1, CHRDL1, KAT2B, DLK2, SARDH, NRCAM, SHISAL2A, DISP2, CLIC3, EIF4EBP3, ZNG1E, MYL12B, CXCL3, HS3ST1, TLDC2, ST6GALNAC2, EVI2A,
INHA, NEK10, CARNMT1, TNIK, CPA4, GXYLT1, STC1, PKIA, SUSD2, ZBTB16, PDHX, KANK3, PTH1R, ZCCHC18, AGTRAP, KCNT2, ADGRG2, ZNF667, ADARB1, PSD4, MATN3, FILIP1L, EGR2, BAIAP3, PDE1A,
CTH, PRDM5, NHLRC2, RFX2, ARL5B, FGFR3, CSMD2, KPNA4, TECTA, IER3, SWT1, MMP28, CFAP69, KLF8, SDHD, EPM2A, KIF4A, ZNF836, IFNE, PRKAR2B, VAMP4, MYOM1, MEIS3P1, MPP2, ZFTA,
ULK4, PUDP, SPOCD1, DMTN, JPH2, SYT17, NAV1, SLC2A13, ABCA7, ESPNL, GGT5, PLPP4, ABCD2, RND1, PPFIA2, IL6, ADGRG1, TMEM170B, AFAP1L1, REL, ADGRL1, SAMD13, FRAT1, SLCO3A1, BAALC,
RASSF9, CEP170, SHISAL2B, ITGA9, IRAK3, FAM131A, FSCN2, RIPOR2, CXCL1, MIPOL1, PSG4, VPS33A, APOB, SHISA9, FAM20A, RAB33A, CATSPERG, GABRE, ACSS1, MST1, PDZD7, SLC8A1, HTR2A, HBEGF, GPER1,
MAP2K6, OAS1, HELQ, CREB5, MARVELD2, KLF12, ADCY4, TAPT1, ABCA8, SERINC5, NKD1, TRIM14, AIF1L, ASS1, WFDC1, SLC11A1, MEIS2, PNPLA7, PDK4, SLC17A7, SHANK1, TLE6, RANBP2, RSRC1, IGFBP2,
LEAP2, AARSD1, SLC16A9, RGS4, IZUMO4, SEMA3A, EFHD1, RAP2C, TMEM67, DEUP1, PPP1R14A, ADRA2C, ITIH3, ULBP2, COL7A1, ENOX1, SLC4A7, ROBO1, TM4SF20, MYOCD, RAD54B, NINL, CEND1, POSTN, POLR3G,
P2RY2, ELANE, MTERF4, TSPAN8, TMPRSS5, SLC2A5, TLL2, RCAN2, TMEM182, AFF2, EVA1A, TOX2, TMEM217B, G0S2, CDKN2A, ARHGEF37, TMEFF1, EPHB6, CDK6, HSPB7, UCP2, ZIC4, CFAP70, PCDH12, ZDHHC14,
HIGD1A, SAMHD1, UBXN2A, SYTL2, KCNIP3, NPTXR, GMDS, GRHL1, ANKRD46, BTC, IRAG1, PTK2B, SERP1, KLF5, SPP1, ADH1A, PLCB1, RGS3, ARHGAP25, FCMR, ANXA8, PLEKHA6, SGIP1, KNSTRN, SYN2,
MMP19, NECAB2, ABCA13, IGF1, PCED1B, STYK1, KIF24, P2RX7, KCNJ18, CFAP91, RASL11A, OPCML, SUZ12, VIT, NLRP1, TRIM7, CCDC39, NQO1, IRX6, CAMK2N1, IGSF10, RGCC, SCLY, RAP2A, PLA2G6,
NGF, PAG1, RETREG1, CHRM2, DENND1C, CDC6, GLUL, TIMP4, RECQL4, RGMA, AKR1C2, KRT17, FRY, OLFM2, PITPNC1, PRELID2, BDKRB2, TP53I11, RGMB, DLAT, KCNJ15, SOAT2, NRG1, ARAP3, STX1A,
ZNG1A, PPARG, FOXO1, IKBKG, CHAC1, ABCG4, RGS7, MEST, UAP1L1, SLC7A5, SH3TC2, KHK, PTGES3L-AARSD1, FREM3, BEST1, ENTPD3, SCML2, FAXDC2, BCL2L15, ACKR3, LCLAT1, WASF3, MANEAL, COMP, CUZD1,
GBA1, ADAMTS9, RNF128, TMEM161B, GPC4, AOC2, GPR137C, TFDP2, CCZ1B, REPS2, MEIS3, ADAM12, PLEKHA7, B3GALT2, DRP2, SLC25A34, BRD10, TRIM29, SERPINA9, FSD1, PPL, PIK3C2B, APH1B, ELMOD2, RANBP3L,
FOS, NHSL3, EMCN, INSR, SLC6A6, RARRES1, GPR68, NHSL2, TENT5A, EDN1, MICAL2, FZD4, AARD, STMN2, PTP4A3, MAP6, SCN7A, MATN2, HTT, KCNA4, OSCP1, GEM, TRIM2, SMOC2, ART3,
ULBP3, CLMN, STK33, BCL7A, PLEKHA3, ARHGEF4, PIGZ, CDH2, PTK2, SPATS2L, MEI1, CPNE7, SORBS2, PLEKHG3, SLC16A14, SMPDL3A, SLC26A2, GP1BB, SLC25A30, HGF, AMY1C, TSC22D2, NTM, PFKFB2, CA12,
TMEM121, DOK5, CSRNP3, PSAT1, PRODH, RASGEF1B, RALGPS1, SLC14A2, RTN1, PNMA2, TXNRD1, FOXP1, ACTC1, HHIP, CLEC1A, PPM1L, OSTM1, PPP1R3C, CYP4B1, PKDCC, CCPG1, MMP1, REEP1, ARVCF, MCM6,
MTF2, PRRG2, SNX32, GPR3, LPXN, LGR5, KCNJ12, ABLIM2, VSTM5, KCNK15, SEC16B, ZCCHC12, CD14, FRMD3, FAM178B, ARHGEF19, PDPN, B3GALNT2, CCDC88B, RAD9B, HID1, DUOX1, STEAP2, AMY2B, CNIH3,
TMOD1, CCL20, GINS4, ETNK2, YEATS4, SORBS3, GLCCI1, GSTK1, ACADL, PLAC8, ZNG1C, DCLK2, PER2, NCAM1, C1QTNF7, MYO15A, AVL9, KCNN4, RAB3D, MAP3K8, PLEKHA8, KDR, TGM1, SLC37A1, AMY2A,
PRKG1, NOSTRIN, WDR91, SAMD5, CCZ1, EVA1C, MST1L, TLR1, INHBA, ZNG1F, DUSP8, HAS2, CHRAC1, DDIT4L, COX11, SFRP5, OTULINL, TRAPPC14, SOCS3, ST6GAL1, PSG1, PLEKHB1, FER1L6, GALNT16, PMAIP1,
SNCG, ACVR2A, NTAN1, TRHDE, SPDL1, FMO3, CEMIP, DLG2, CEBPD, CARD10, SLC47A2, TMTC4, SIGIRR, SOX30, CPLX1, HSD17B14, MKX, CDCP1, CEP126, FRZB, ACOT11, HACD4, CEACAM7, KIF9, PPARGC1A,
PLA2G12A, PCSK6, PPIP5K2, DUSP4, PAK3, CARD6, BET1, POLB, MDK, MAOA, KCNJ2, SH2D5, INSYN2B, ITGA4, IMMP1L, MYCBP2, MOV10, AQP3, WDFY2, SLC25A27, PCNX2, CDH3, HIVEP1, IL15RA, FAM13A,
UBASH3B, DUSP2, SLC16A8, ERLIN2, FAM161B, PSG3, DHRS11, CYP4X1, KRTAP1-3, CXCL12, SPCS3, TTC39A, C1QL1, CIDEC, HACE1, TAF4B, SDC3, TRIM34, PANK4, PSG9, RIMS4, LGALS9B, ANO4, METRN, OSBPL6,
RASGRP2, FHDC1, CD274, TNFRSF11A, SVIL, COCH, MX2, DHFR, BHMT2, NEK7, DEFB124, PSG7, KIF17, MACROH2A2, PDE11A, AKR1C4, PITPNM3, ATP2A3, RUNX1T1, PDE4D, PIK3R3, IFITM3, SLAMF9, P2RY6, BST2,
CCDC146, DYNLT5, LRRC3, CNKSR3, CYFIP2, PLB1, THSD7B, SLIT2, IL1RAP, AFF3, MAGI2, CYP39A1, CSF2RB, TRNP1, AMY1B, IGFBP1, UPK2, FKBP5, CEACAM1, SCNN1A, TTC39B, ZHX1, PTPRQ, MAOB, STAT4,
LYRM7, HSPA2, CNTN3, NCALD, NREP, TOM1L2, ASIC1, RELT, APLN, PLEKHA8P1, SLC7A2, WNT2, CREM, PLCH2, FAM241B, MYOT, TOR1B, FRMD4A, APOL2, PNMA8B, FAM151A, LIF, POU2F2, AGMO
